Transcription factor: TCF7L2 (transcription factor 7 like 2) (part 4 of 6)
Species: Homo sapiens
Database: UniBind robust binding sites
Method: ChIP-seq peaks with a well-placed motif match, within 1000 bases of a transcription start site; from most of the collection's experiments

Genes with a site, most supported first, continued:
NKAPP1, APLN, ZNF280C, ARHGAP36, RAP2C, PABIR3, PABIR2, MOSPD1, RBMX, ENSG00000291054, Z96074.1, EOLA2, EOLA2-DT, BCAP31, ABCD1, ENSG00000232725, ARHGAP4, NAA10, TMEM187, IRAK1, PLXNA3, CMC4, MTCP1, SPRY3, TMLHE,
LINC01409, ENSG00000291215, LINC02593, SAMD11, LOC100288175, SDF4, B3GALT6, INTS11, CPTP, CCNL2, MRPL20-AS1, ATAD3A, SSU72, SSU72-AS1, CDK11A, ENSG00000227775, NADK, TMEM52, PRKCZ, PRKCZ-DT, AL590822.1, PEX10, PANK4, PRXL2B, ENSG00000289610,
TTC34, PRDM16-DT, ENSG00000287828, GFOD3P, NPHP4, RNF207, ICMT, ICMT-DT, ESPN, AL031848.1, PLEKHG5, ZBTB48, PHF13, CAMTA1, ENSG00000237436, SLC45A1, CA6, GPR157, ENSG00000289914, MIR34AHG, LNCTAM34A, H6PD, SPSB1, PIK3CD, PGD,
CENPS-CORT, CASZ1, TARDBP, MTOR, CLCN6, NPPB, MIIP, TMEM51-AS2, AL031283.3, AGMAT, TMEM82, SPEN, SPEN-AS1, HSPB7, FAM131C, ARHGEF19, CPLANE2, RPL22P3, CROCCP3, CROCCP2, RNU1-2, MFAP2, AL590644.1, ARHGEF10L, PAX7,
IFFO2, MICOS10, MICOS10-DT, ENSG00000270136, HTR6, TMCO4, PLA2G2E, AL139254.3, CAMK2N1, ENSG00000289402, RPS4XP4, NBPF3, ENSG00000285752, ZNF436, ZNF436-AS1, PITHD1, ELOA-AS1, FUCA1, CNR2, PNRC2, NIPAL3, AL445648.1, SYF2, AL031432.4, PDIK1L,
CRYBG2, HMGN2, ENSG00000289452, NUDC, TMEM222, CD164L2, AHDC1, FAM76A, AL020997.5, RPA2, XKR8, AL512288.1, EYA3, AL353622.2, SNHG3, ENSG00000231468, SNHG12, SNORA16A, ENSG00000229388, EPB41, TMEM200B, PTPRU, SDC3, SERINC2, PEF1,
ENSG00000235790, AC114488.3, ADGRB2, AL354919.2, PTP4A2, LOC128031832, KPNA6, EIF3I, TMEM234, MTMR9LP, ENSG00000290045, LCK, ENSG00000254553, ZBTB8B, ZBTB8A, RBBP4, TSLIG1, SYNC, S100PBP, YARS1, PHC2, ENSG00000233246, SMIM12, GPR199P, C1orf216,
CLSPN, AGO4, AGO3, AL139286.2, COL8A2, TRAPPC3, MAP7D1, THRAP3, EVA1B, OSCP1, AL596257.1, ZC3H12A, LITATS1, GNL2, AL513220.1, AIRIM, SF3A3, UTP11, AL354702.2, MYCBP, ENSG00000235549, MACF1, AL035404.2, TRIT1, MFSD2A,
SMAP2, EXO5, ENSG00000238287, ENSG00000272145, AC119677.1, SCMH1, AC093151.8, CLDN19, SVBP, EBNA1BP2, CFAP57, MIR6733, AL139289.3, CDC20, CDC20-DT, ST3GAL3, ENSG00000236200, MIR6079, ARTN, ENSG00000285649, ENSG00000227163, RNU5F-1, PLK3, GPBP1L1, KLHL27,
POMGNT1, LRRC41, UQCRH, MKNK1, ATPAF1, FOXD2, ENSG00000226133, ENSG00000290466, ELAVL4, FAF1, RNF11, TTC39A, EPS15, OSBPL9, TXNDC12, ORC1, PRPF38A, COA7, ENSG00000233664, AC099677.4, ENSG00000237279, LRP8, ENSG00000225675, SSBP3, TMEM61,
LOC105378736, USP24, ENSG00000199831, AL603840.1, LINC01755, C8B, ENSG00000236888, OMA1, AL035411.3, MYSM1, JUN, LINC02777, AC093424.1, NFIA-AS2, MIR3116-1, MIR3116-2, KANK4, LINC01739, AL162400.3, RPSAP65, LINC00466, FOXD3, FOXD3-AS1, PGM1, DNAJC6,
PDE4B, C1orf141, ENSG00000238139, GNG12-AS1, DIRAS3, ARL5AP3, COX6B1P7, DEPDC1-AS2, AL035412.1, ANKRD13C-DT, CTH, ZRANB2, AL513166.1, ENSG00000224493, SNORD45C, SNORD45A, PIGK, ENSG00000289212, RNU7-8P, FUBP1, RN7SKP247, ADGRL2, PRKACB, ENSG00000271576, RPF1,
SPATA1, GNG5, CTBS, ENSG00000284882, ZNHIT6, SH3GLB1, LOC105378831, PKN2, GBP3, LRRC8B, AL596214.1, LRRC8C, LRRC8C-DT, ENSG00000271949, ZNF644, TGFBR3, EPHX4, ENSG00000289483, RPAP2, GLMN, RN7SL824P, EVI5, ENSG00000289544, ENSG00000225297, LOC100421273,
ENSG00000224093, GCLM, SLC44A3, SLC44A3-AS1, TLCD4, TLCD4-RWDD3, AL683887.1, DPYD, LINC01776, SNX7, PLPPR4, FRRS1, TRMT13, SASS6, LRRC39, DBT, ENSG00000230287, RTCA, ENSG00000224616, VAV3, VAV3-AS1, ENSG00000226822, AL359258.2, EEIG2, GPSM2,
CFAP276, MYBPHL, PSMA5, SYPL2, ATXN7L2, AL158847.1, EPS8L3, STRIP1, LOC105378895, KCNA2, CD53, DENND2D, CHIAP1, CIMAP3, RAP1A, LINC02884, ENSG00000261595, MAGI3, PHTF1, ENSG00000225650, CSDE1, ATP1A1-AS1, RNA5SP55, TTF2, CD101-AS1,
SEC22B, RNVU1-4, EMBP1, RNVU1-14, AC245014.3, RNVU1-31, HJV, LOC124904613, ENSG00000287978, NBPF12, AC242426.2, LOC128071544, RNVU1-7, RNVU1-22, LOC124904411, MTMR11, VPS45, ENSG00000285184, RNU2-17P, APH1A, CIART, ENSG00000289041, ECM1, ADAMTSL4, MIR4257,
ENSG00000289457, ENSG00000203804, RN7SL473P, ENSA, LOC112268239, CTSS, PRUNE1, MINDY1, TUFT1, AL365436.2, SNX27, RIIAD1, MRPL9, OAZ3, RORC, C2CD4D, ENSG00000234614, THEM4, AL450992.3, S100A11, TCHHL1, FLG-AS1, SPRR2D, S100A3, S100A1,
S100A13, CHTOP, ENSG00000271853, AL162258.2, ILF2, INTS3, GATAD2B, CRTC2, SLC39A1, AL358472.4, RAB13, ENSG00000285641, TPM3, UBAP2L, LTAP1, ZBTB7B, ENSG00000289103, THBS3-AS1, MIR92B, MTX1, SCAMP3, RUSC1, RUSC1-AS1, ASH1L, ENSG00000203761,
GON4L, KHDC4, LAMTOR2, UBQLN4, MEX3A, PMF1, PMF1-BGLAP, TSACC, CCT3, MIR9-1, IQGAP3, BCAN-AS2, NES, AL590666.3, METTL25B, ISG20L2, MRPL24, SH2D2A, NTRK1, LRRC71, LINC02772, FCRL5, VDAC1P9, SPTA1, IFI16,
FCER1A, LOC101928264, DUSP23, FCRL6, SNHG28, LOC124904434, ENSG00000290105, ENSG00000279430, IGSF9, LINC01133, PIGM, IGSF8, ITLN2, ENSG00000232879, ENSG00000228917, PFDN2, NIT1, DEDD, UFC1, USP21, AL590714.1, NDUFS2, APOA2, C1orf226, PBX1,
PBX1-AS1, LRRC52, ALDH9A1, ENSG00000215838, AL358115.1, FMO9P, TADA1, MAEL, ILDR2, CREG1, SFT2D2, LINC00970, ENSG00000289466, Z99758.1, BLZF1, NME7, F5, MRPS10P1, LINC01681, ENSG00000231424, PRRC2C, DNM3, TNFSF4, ENSG00000270084, ZBTB37,
GAS5, RABGAP1L-DT, RABGAP1L-AS1, CRYZL2P, RALGPS2, ENSG00000273062, FAM20B, ABL2, ENSG00000227141, CEP350, AL353708.1, XPR1, ENSG00000270711, STX6, MR1, AL358393.1, CACNA1E, LAMC2, ARPC5, ENSG00000289581, EDEM3, RNF2, ENSG00000233583, LINC01036, RGS2-AS1,
ENSG00000229989, ENSG00000229747, RNU6-570P, LOC124900414, INAVA, KIF21B, AL358473.1, ASCL5, AC103925.1, TNNT2, LAD1, AC119427.1, CSRP1, CSRP1-AS1, IPO9, IPO9-AS1, ENSG00000232296, ARL8A, ENSG00000228288, AC098934.4, KLHL12, CYB5R1, BTG2, ERLNC1, PPP1R15B,
ENSG00000288934, LRRN2, RNA5SP75, TMCC2, CDK18, RNU2-19P, PM20D1, AC244035.2, RUMY1, SRGAP2, IL10, IL19, PFKFB2, AL606753.2, MIR205HG, LAMB3, G0S2, C1orf74, SERTAD4, HHAT, LOC124904503, TRAF5, LINC00467, ENSG00000287033, NTRAS,
RPL23AP18, BATF3, ANGEL2, RPS6KC1, PROX1-AS1, AC011700.1, ENSG00000213036, KCNK2, LYPLAL1, LYPLAL1-DT, ENSG00000228536, EPRS1, BPNT1, IARS2, MIR215, MIR194-1, ENSG00000231529, MARK1, MTARC1, ENSG00000286231, HLX, HLX-AS1, ENSG00000289142, ENSG00000227925, ENSG00000238042,
TP53BP2, ENSG00000288999, RN7SKP49, ENSG00000221406, H3-3A, ENSG00000223282, PSEN2, ENSG00000288674, CDC42BPA, WNT9A, ARF1, RHOU, RAB4A, RAB4A-AS1, RN7SKP276, RNA5SP78, ABCB10, GALNT2, ENSG00000227934, TRIM67, GNPAT, FSAF1, PCNX2, ENSG00000251508, AL360006.1,
SLC35F3, RPS15P2, AL355472.2, AL160408.2, LINC02961, LINC02971, AL732292.2, TOMM20, RBM34, ENSG00000289114, ARID4B, GGPS1, LYST, NID1, LGALS8, LGALS8-AS1, ENSG00000234872, ENSG00000272865, SDCCAG8, CEP170, ENSG00000224727, ENSG00000225401, DESI2, KIF26B, TFB2M,
CNST, RPL7AP82, AHCTF1, ZNF695, ZNF670-ZNF695, ZNF670, ENSG00000227671, PGBD2, LARP4B, LARP4B-DT, IDI1, LINC02669, ENSG00000226005, AC022535.3, AKR1C4, ENSG00000240180, FBH1, ANKRD16, ENSG00000201581, PFKFB3-AS1, ENSG00000289934, TAF3, ENSG00000289897, ENSG00000279575, CELF2,
USP6NL-AS1, RNU6ATAC39P, CCDC3, MCM10, PHYH, SEPHS1, ENSG00000289585, PRPF18, ENSG00000235410, FAM107B, DCLRE1C, MINDY3, C1QL3, AL353576.1, AC067747.1, ENSG00000234961, CACNB2, NSUN6, AIFM1P1, MALRD1, LINC02643, MIR1915HG, ENSG00000279631, AL158211.2, AL158211.4,
SPAG6, AL513128.3, ARHGAP21, PRTFDC1, AL512598.1, ENSG00000285859, THNSL1, GPR158, APBB1IP, PDSS1, SELENOOLP, ENSG00000279212, HSPA8P3, ABI1, ODAD2, MPP7, ENSG00000282996, LINC02652, WAC, SVIL, LOC105376478, AL359546.1, ZEB1, ZEB1-AS1, ENSG00000286694,
HMGB1P7, ENSG00000234811, ENSG00000228816, NRP1, AL392046.1, LINC00839, ZNF37BP, ENSG00000259869, CSGALNACT2, CSGALNACT2-DT, RASGEF1A, LINC02633, FXYD4, ENSG00000230555, ZNF487, AL450326.3, TMEM72, PARGP1, TIMM23, BMS1P1, FRMPD2, ENSG00000231906, ERCC6, TIMM23B-AGAP6, TIMM23B,
PARG, WASHC2A, WASHC2EP, SGMS1, RPL31P44, PCDH15, ENSG00000289158, FAM13C, SLC16A9, AC067751.1, EGR2, LOC124902439, ENSG00000228065, RPL21P92, AL133551.1, SIRT1, RN7SKP202, ATOH7, ENSG00000234102, SRGN, SUPV3L1, HK1, ENSG00000224222, MACROH2A2, AIFM2,
EIF4EBP2, ENSG00000279406, C10orf105, VSIR, DDIT4, DDIT4-AS1, DNAJB12, AC091769.2, P4HA1, ANXA7, MSS51, ENSG00000237139, ZSWIM8, AC063962.1, KAT6B, SAMD8, ENSG00000233313, RPS24, PPIF, ZCCHC24, AL512662.2, ANXA11, LINC00857, MAT1A, PRXL2A,
GRID1-AS2, AL844892.2, AC067750.1, SNCG, ATAD1, CFL1P1, KIF20B, AL157400.3, ENSG00000280560, ENSG00000252993, KIF11, HHEX, ENSG00000232805, MYOF, CEP55, SLC35G1, ENSG00000234724, ENSG00000234026, ENTPD1, CC2D2B, ENTPD1-AS1, ZNF518A, AC021037.1, RNA5SP324, RPS2P36,
PIK3AP1, SLIT1, LOC112268065, ARHGAP19, ARHGAP19-SLIT1, FRAT2, ENSG00000225850, AL355490.2, RRP12, PGAM1, MMS19, UBTD1, PI4K2A, MARVELD1, ENSG00000278752, R3HCC1L, PYROXD2, HPSE2, ERLIN1, SCD, NDUFB8, ENSG00000255339, PAX2, MRPL43, TWNK,
SFXN3, ENSG00000288844, KCNIP2, HPS6, LDB1, ELOVL3, GBF1, PSD, MIR146B, BORCS7, ENSG00000270316, AL358790.1, RPS15AP29, INA, PCGF6, CALHM2, ENSG00000234699, CALHM1, CALHM3, SH3PXD2A-AS1, CFAP58, CFAP58-DT, LINC02620, XPNPEP1, ADD3,
ADD3-AS1, SMNDC1, RBM20, ENSG00000289954, SHOC2, BBIP1, ACSL5, AL139120.1, ENSG00000233547, NRAP, ENSG00000279796, LOC101927692, ATRNL1, GFRA1, PNLIPRP2, RAB11FIP2, CASC2, LINC02944, LINC03036, RN7SL749P, INPP5F, WDR11, WDR11-DT, ENSG00000227307, FGFR2,
PLEKHA1, FAM24B, C10orf88B, HMX2, AL357127.1, LHPP, EEF1AKMT2, ENSG00000258539, AL731577.2, ENSG00000289280, AL731577.1, CTBP2, DHX32, LINC01163, EBF3, C10orf143, AL162274.1, DPYSL4, INPP5A, NKX6-2, AL592071.1, PRAP1, PAOX, BET1L, RIC8A,
MIR6743, SIRT3, PSMD13, ENSG00000289568, IFITM1, HRAS, LRRC56, DEAF1, GATD1, GATD1-DT, CEND1, SLC25A22, PANO1, RPLP2, CRACR2B, CD151, TSPAN4, CHID1, AP2A2, DUSP8, KRTAP5-AS1, IFITM10, AC051649.1, ENSG00000229671, TNNT3,
IGF2, SLC67A1, ART1, HBD, TRIM5, TRIM22, FHIP1B, CNGA4, ENSG00000270435, TRIM3, ARFIP2, TIMM10B, ENSG00000283977, TPP1, AC091564.6, ZNF215, LOC283299, COX6CP5, EIF3F, RIC3, TMEM9B, ENSG00000254860, WEE1, SWAP70, SBF2-AS1,
LINC02709, AC011092.3, SBF2, AMPD3, RNF141, IRAG1-AS1, LYVE1, IRAG1, GALNT18, ENSG00000255400, MICAL2, BMAL1, ENSG00000290083, BTBD10, AC021269.3, FAR1, ENSG00000254791, CALCP, LINC02751, SOX6, NUCB2, SAA3P, TSG101, ENSG00000289499, CSRP3,
E2F8, AC009652.1, HTATIP2, PRMT3, GAS2, LOC100131557, BBOX1, LIN7C, BDNF-AS, AC090791.1, EEF1A1P47, PAX6, ENSG00000281880, ENSG00000285283, AL035078.3, ENSG00000227160, EIF3M, QSER1, DEPDC7, TCP11L1, CSTF3, CSTF3-DT, C11orf91, FBXO3, LINC02722,
ELF5, ENSG00000289526, CD44-DT, SLC1A2-AS2, TRIM44, RAG1, TRAF6, ENSG00000280331, ENSG00000246250, ALKBH3-AS1, AC087521.3, EXT2, CD82, TP53I11, PRDM11, AC044839.2, LINC02716, ATG13, HARBI1, ARFGAP2, AC090559.2, AGBL2, ENSG00000254780, PTPRJ, MIR3161,
CNOT12, SSRP1, RTN4RL2, SERPING1, YPEL4, ZDHHC5, BTBD18, GLYATL1-AS1, ENSG00000288788, DTX4, WARS1P1, OR4D6, OR4D9, OSBP, OR10V2P, STX3, MS4A3, MS4A6A, MS4A4A, MS4A5, MS4A8, MS4A15, VPS37C, TMEM216, FADS2,
FADS1, BEST1, RPS2P37, SCGB1D2, AP003306.1, ASRGL1, AP003306.2, AP003064.2, AHNAK, MTA2, ZBTB3, CHRM1-AS1, ATL3, RTN3, ZFTA, RNU6-1306P, RNU6-45P, DNAJC4, VEGFB, AP001453.1, PPP1R14B, PPP1R14B-AS1, PLCB3, BAD, GPR137,
LOC102723878, LINC02724, AP005273.2, AP005273.1, ENSG00000289058, MEN1, CDC42BPG, CDCA5, ZFPL1, AP003068.3, SPDYC, POLA2, ENSG00000285816, AP000944.6, CDC42EP2, LOC105369344, TIGD3, ENSG00000289231, SLC25A45, ENSG00000290057, NEAT1, ENSG00000278050, ENSG00000278144, ENSG00000277599, FAUP4,
ENSG00000289883, AP000769.2, ENSG00000278217, MASCRNA, SCYL1, ZNRD2, ENSG00000260233, EHBP1L1, ENSG00000289339, ENSG00000290026, SIPA1, OVOL1, DRAP1, C11orf68, KLC2, LOC124902694, RAB1B, ENSG00000254762, YIF1A, ENSG00000289560, RIN1, B4GAT1, B4GAT1-DT, AP001107.5, NPAS4,
CCS, CCDC87, RBM4B, PC, C11orf86, SYT12, ENSG00000179038, AP001885.2, AP003419.2, CLCF1, ENSG00000256514, AP003419.3, CORO1B, TMEM134, ENSG00000231793, ACY3, UNC93B1, GAL, ENSG00000287725, MYEOV, ENSG00000255606, LTO1, FGF19, ANO1, AP000879.2,
PPFIA1, ENSG00000289074, CTTN, ENSG00000246889, DHCR7, DHCR7-DT, LOC105369376, ATG16L2, P2RY6, ARHGEF17, ARHGEF17-AS1, FAM168A, PLEKHB1, ENSG00000256098, PGM2L1, AP001372.1, RNF169, KLHL35, GDPD5, SERPINH1, DGAT2, DGAT2-DT, ENSG00000291249, TSKU, TSKU-AS1,
CAPN5, MYO7A, INTS4, KCTD14, THRSP, NDUFC2, NDUFC2-KCTD14, USP35, KCTD21, AP003086.1, LINC02728, ENSG00000270701, DLG2, TMEM126B, SYTL2, PICALM, EED, ENSG00000288809, ME3, SLC36A4, ENSG00000279454, SRSF8, LOC107984377, PGR, ENSG00000282728,
CEP126, YAP1-DT, ENSG00000270868, RNU6-952P, BIRC2, ENSG00000288833, LOC102723838, MMP20-AS1, ENSG00000290773, MMP10, WTAPP1, DYNC2H1, AASDHPPT, KBTBD3, RAB39A, NPAT, C11orf65, RNA5SP349, ENSG00000287245, RDX, SIK2, ENSG00000254450, ENSG00000255286, PIH1D2, NKAPD1,
IL18, TEX12, PTS, USP28, NNMT, BUD13, BUD13-DT, APOA5, ENSG00000235910, PCSK7, BACE1, CEP164, AP000892.1, FXYD6, IL10RA, SCN2B, UBE4A, AP001267.4, KMT2A, RNU6-1157P, PHLDB1, TREH, ENSG00000255239, ENSG00000255121, HYOU1,
NLRX1, CBL, TBCEL, MIR100, CLMP, GRAMD1B, VWA5A, ENSG00000255045, ESAM, ESAM-AS1, CCDC15, CCDC15-DT, SLC37A2, ENSG00000149557, STT3A, HYLS1, CDON, RPUSD4, SIRAL1, FOXRED1, SRPRA, LINC02098, BARX2, ZBTB44-DT, ZBTB44,
PPP1R10P1, ENSG00000256948, SLC6A12-AS1, SLC6A12, WNK1, RAD52, AC004803.1, ENSG00000151067, ITFG2, ITFG2-AS1, ENSG00000258325, FOXM1, RHNO1, TULP3, AC005912.2, AC005865.2, ENSG00000291189, CRACR2A, ENSG00000283138, DYRK4, ENSG00000272921, CD9, LTBR, ENSG00000269968, AC125494.3,
LAG3, GPR162, LRRC23, ENSG00000111671, RPL13P5, ENO2, MIR200CHG, MIR141, MIR200C, U47924.1, C1R, PEX5, AC018653.1, CD163, GDF3, RPS20P29, SLC2A14, ENSG00000290484, C3AR1, NECAP1, ENSG00000279865, CLEC4A, ENSG00000288954, CLEC4D, ENSG00000246115,
M6PR, LINC00612, A2M-AS1, ENSG00000214826, LOC374443, CLEC12A, OLR1, TMEM52B, ENSG00000256155, KLRK1, KLRC4, ENSG00000255819, YBX3, SMIM10L1, AC134349.1, ENSG00000255790, GPRC5A, GPRC5D-AS1, LOC105369668, ENSG00000200475, PLBD1, PLBD1-AS1, ARHGDIB, RERG, SLC15A5,
LMO3, PIK3C2G, RN7SL67P, GYS2, LDHB, ENSG00000285854, KCNJ8, SOX5, AC023510.2, DNAI7, ETFRF1, KRAS, AC019209.3, AC022509.3, ENSG00000255968, INTS13, TM7SF3, STK38L, AC009509.2, MRPS35, ENSG00000256377, KLHL42, MANSC4, AC009511.2, FAR2,
FAR2-AS1, LINC00941, ENSG00000291250, LINC02387, ETFBKMT, RNU6-1069P, ENSG00000242314, ENSG00000256987, AC016957.2, DNM1L, PKP2, KIF21A, ZCRB1, ENSG00000257225, LINC02461, TWF1, NELL2, PLEKHA8P1, ANO6, ARID2, ENSG00000289229, SLC38A1, AMIGO2, PCED1B, AC008083.2,
ENSG00000257906, AC004466.2, AC121338.1, ENSG00000258051, CCDC184, ENSG00000269514, ZNF641, AC090115.1, ADCY6, ADCY6-DT, CACNB3, DRC2, RPL32P27, AC011603.3, TUBA1A, KCNH3, AC020612.4, PRPF40B, BCDIN3D, ENSG00000257531, MIR1293, TMT1A, ENSG00000289695, CSRNP2, POU6F1,
DAZAP2, SCN8A, ACVR1B, KRT7-AS, SPRYD3, RARG, MYG1, MAP3K12, CALCOCO1, AC076968.1, HOXC13, ENSG00000275589, ENSG00000277129, HOXC11, HOTAIR, HOXC-AS2, ENSG00000273046, GPR84, ZNF385A, ITGA7, CD63, CD63-AS1, GDF11, ORMDL2, SARNP,
AC025162.2, AC034102.8, RPS26, AC034102.3, RPL41, MYL6B, MYL6, MYL6B-AS1, SMARCC2, AC073896.4, RNF41, ANKRD52, COQ10A, PAN2, IL23A, TIMELESS, PTGES3, RDH16, LOC390332, NAB2, COXFA4L2, INHBE, GLI1, LOC124902947, ARHGAP9,
MARS1, DCTN2, MARCHF9, METTL1, EEF1AKMT3, ENSG00000257921, ENSG00000257953, SLC16A7, USP15, MIR6125, MIRLET7I, LINC01465, KICS2, ENSG00000243024, XPOT, RASSF3-AS1, AC026124.2, HMGA2-AS1, ENSG00000225422, CAND1, LINC02408, RNU7-4P, ENSG00000257818, CNOT2, PRANCR,
ENSG00000289283, AC083809.1, RAB21, TPH2, CCNG2P1, BBS10, ENSG00000257191, MIR618, PPFIA2, METTL25, CCDC59, TMTC2, AC091214.1, AC090679.2, ENSG00000258179, RLIG1, KITLG, LOC105369885, LOC100287355, DUSP6, AC010201.1, ENSG00000257725, ENSG00000274647, ENSG00000258224, LINC01619,
EEA1, ENSG00000257345, UBE2N, TMCC3, NR2C1, FAM149DP, PGAM1P5, LINC02410, ELK3, RMST, TMPO, TMPO-AS1, AC138360.1, UTP20, ARL1, SPIC, DRAM1, HSP90B1, TTC41P, MIR3652, TDG, ENSG00000288744, GLT8D2, EID3, ENSG00000289557,
ALDH1L2, WASHC4, C12orf75, CKAP4, RFX4, TMEM263-DT, CRY1, AC078929.1, PRDM4, WSCD2, ISCU, ALKBH2, ACACB, FAM222A-AS1, GLTP, AC007834.1, GIT2, ATP2A2, ENSG00000289311, ARPC3, ERP29, TMEM116, AC004217.1, OAS1, DDX54,
RITA1, DRC10, TPCN1, LINC01234, ENSG00000257359, LOC124900329, LINC00173, AC125603.3, HRK, NOS1, RFC5, PEBP1, TAOK3, SRRM4, ENSG00000256311, PRKAB1, PRKAB1-AS1, RAB35, RAB35-AS1, GCN1, RPLP0, PXN-AS1, RNU4-2, PLA2G1B, COX6A1,
ENSG00000111780, NRAV, RNF10, LOC128071547, CABP1, MLEC, ANAPC5, AC084018.1, HPD, RNU7-170P, VPS33A, ENSG00000256861, ENSG00000256044, ENSG00000280138, OGFOD2, ABCB9, ENSG00000256028, MPHOSPH9, KMT5A, SNRNP35, RILPL1, ENSG00000286092, AC068790.3, ZNF664, ENSG00000274874,
ENSG00000178882, ENSG00000255965, NCOR2, ENSG00000279087, RPL22P19, LINC00939, LINC02826, ENSG00000256128, ENSG00000249345, TMEM132C, AC135388.1, AC026336.2, RAN, NOC4L, DDX51, AC148477.4, FBRSL1, AC131212.1, PXMP2, POLE, ENSG00000256632, RNA5SP379, ZNF84, ZNF84-DT, ZNF140,
ZNF268, PSPC1, ZMYM5, AL355001.2, ENSG00000260131, GJB2, EEF1AKMT1, ENSG00000233780, SKA3, MRPL57, FGF9, ENSG00000289860, LINC00540, SDAD1P4, SPATA13-AS1, PARP4, CPAP, ENSG00000273628, NUP58, AL590787.1, AL160035.1, GTF3A, MTIF3, ENSG00000289827, LNX2,
ENSG00000186184, PDX1, FLT3, MTUS2, SLC7A1, AL354674.1, LINC00427, ENSG00000225039, AL353648.1, ALOX5AP, TEX26, TEX26-AS1, STARD13, ENSG00000288767, LINC02343, LINC00445, ENSG00000228825, SUPT20H, UFM1, LINC00571, LHFPL6, ENSG00000215483, SUGT1P3, ENSG00000229473, KBTBD7,
MTRF1, VWA8, VWA8-AS1, AKAP11, DNAJC15, ENSG00000226519, SMIM2-AS1, ENSG00000277831, TSC22D1, LINC00330, LRRC63, AL139801.1, LINC00563, LINC01198, ENSG00000205105, LRCH1, AL359880.1, MED4, RB1, RB1-DT, PHF11, KPNA3, AL136301.1, TRIM13, AL137060.3,
INTS6-AS1, INTS6, RPS4XP16, DHRS12, ENSG00000231856, NEK3, PCDH8, ENSG00000288768, LINC00458, AL159156.1, RNU7-88P, LINC00348, KLF5, KLF12, ENSG00000289644, COMMD6, UCHL3, ENSG00000261553, FBXL3, MYCBP2-AS1, MYCBP2, LOC127898562, ENSG00000225579, EDNRB, OBI1-AS1,
POU4F1, RBM26, RBM26-AS1, LINC00382, SLITRK1, SLITRK6, ENSG00000292285, GPC5-AS1, GPC6-AS1, RNY4P27, DNAJC3, DNAJC3-DT, UGGT2, UBAC2, UBAC2-AS1, TM9SF2, ENSG00000203441, CLYBL, ZIC2, AL355338.1, LINC00554, MIR4705, ERCC5, LINC00460, EFNB2,
ARGLU1, ENSG00000272274, AL163534.1, TNFSF13B, RAB20, NAXD, NAXD-AS1, AL442128.2, ATP11A, ENSG00000274922, MCF2L, F7, LDHBP1, GRTP1, RNU1-16P, GAS6, GAS6-DT, CDC16, OR4K16P, AL355075.4, AL355075.3, EDDM3B, METTL17, NDRG2, ARHGEF40,
TOX4, RAB2B, TRAV31, TRAV41, ENSG00000211829, TRAJ49, TRAJ48, DAD1, MRPL52, MMP14, RBM23, ENSG00000237054, HAUS4, MIR4707, CDH24, LOC105370705, PPP1R3E, BCL2L2-PABPN1, MYH6, THTPA, ENSG00000258887, PCK2, NRL, DCAF11, MDP1,
ENSG00000260669, RABGGTA, AL096870.6, AL096870.8, LTB4R, SDR39U1, ENSG00000258744, STXBP6, G2E3, SCFD1, RPL27P1, AL121852.1, HEATR5A, HEATR5A-DT, NUBPL, ENSG00000257155, ARHGAP5, ENSG00000258655, SPTSSA, CFL2, PPP2R3C, PRORP, ENSG00000258790, SEPTIN7P1, AL133304.1,
SFTA3, ENSG00000257520, TTC6, AL392023.1, LOC100422334, SEC23A, SEC23A-AS1, TRAPPC6B, ENSG00000251363, ENSG00000258636, ENSG00000289436, ENSG00000258934, ENSG00000258998, KLHL28, TOGARAM1, PRPF39, PRPF39-DT, LOC100422641, RN7SL1, NEMF, RN7SL3, ARF6, ENSG00000289531, MIR4504, CDKL1,
AL359397.1, ATL1, PYGL, TRIM9, FRMD6, ENSG00000258537, AL079307.2, ENSG00000261208, STYX, ENSG00000258503, DDHD1, DDHD1-DT, BMP4, LOC124903317, GMFB, CGRRF1, GCH1, MAPK1IP1L, FBXO34, FBXO34-AS1, OTX2-AS1, ENSG00000258776, AL355834.2, NAA30, ACTR10,
RNU6-341P, TOMM20L, ENSG00000258658, DAAM1, PCNX4, PCNX4-DT, DHRS7, SIX6, HIF1A, ENSG00000258777, HIF1A-AS3, AKAP5, HSPA2-AS1, SPTB, ENSG00000288779, FNTB, MIR4706, GPHN, AL359232.1, ENSG00000289208, VTI1B, RAD51B, ZFP36L1, ACTN1-DT, ENSG00000280073,
SLC39A9, ERH, CCDC177, ADAM21, SYNJ2BP, SYNJ2BP-COX16, ENSG00000275630, PCNX1, AC004825.2, RGS6, AC005280.1, ACOT1, LINC02274, PTGR2, ENSG00000258653, BBOF1, ENTPD5, AC005519.1, ABCD4, FCF1, AREL1, MLH3, AF111167.1, FOS, BATF,
GPATCH2L, AC016526.4, LRRC74A, AF111169.2, LINC01629, ENSG00000243225, AC007686.3, CIPC, ENSG00000259164, POMT2, GSTZ1, AHSA1, VIPAS39, SPTLC2, NRXN3-AS2, ENSG00000284959, AL136040.2, RNU6-835P, GPR65, HISLA, ENSG00000258826, PTPN21, FOXN3-AS1, NRDE2, ENSG00000275198,
CALM1, TTC7B-AS2, RPS6KA5, DGLUCY, AL135818.2, CCDC88C, ENSG00000258446, CCDC88C-DT, TC2N, RIN3, BTBD7, UNC79, PRIMA1, OTUB2, IFI27L2, DICER1, DICER1-AS1, AL133467.2, C14orf132, BDKRB1, ENSG00000258793, AL049833.1, AL158800.1, CYP46A1, EML1,
ENSG00000258982, YY1, LINC00523, AL132711.1, SNORD114-1, SNORD114-2, LOC124903422, LOC105370670, DIO3, DIO3OS, MIR1247, DYNC1H1, ANKRD9, LINC02323, RCOR1, CDC42BPB, ENSG00000289207, ENSG00000259717, EIF5, ENSG00000291313, ZFYVE21, XRCC3, MIR4710, AKT1, CEP170B,
JAG2, PACS2, BRF1, ENSG00000279495, CRIP1, ENSG00000257341, ENSG00000230157, ENSG00000258628, CYFIP1, GOLGA6L2, UBE3A, AC100836.1, GABRB3, GOLGA6L7, ENTREP2, AC102941.1, ENSG00000103832, ENSG00000259720, GOLGA8B, ZNF770, AC078909.1, SPRED1, ENSG00000175779, EIF2AK4, BMF,
ENSG00000279409, ANKRD63, RPLP0P10, IVD, SPINT1, SPINT1-AS1, RHOV, ENSG00000274798, DLL4, CHAC1, OIP5-AS1, ITPKA, RPAP1, LOC105370791, MAPKBP1, EHD4, PLA2G4E-AS1, SNAP23, HAUS2, LRRC57, ENSG00000285942, TUBGCP4, ZSCAN29, MIR1282, FRMD5,
GOLM2, ENSG00000289277, EIF3J, EIF3J-DT, MIR147B, LOC105370802, LOC124900354, DUT-AS1, ENSG00000259602, AHCYP7, USP8, TRPM7, LOC128092252, RPL32P30, CYP19A1, AC020891.2, LYSMD2, TMOD2, AC026770.1, MAPK6, MAPK6-DT, ENSG00000259712, ATOSA, AC018926.2, TCF12,
ENSG00000285253, TCF12-DT, ENSG00000261265, MYO1E, BNIP2, ENSG00000273721, ICE2, RORA-AS1, RORA, AC009560.1, ENSG00000259564, TLN2, AC087612.1, LACTB, APH1B, CA12, AC007950.1, MIR422A, PCLAF, ENSG00000259316, AC100830.2, AC100830.3, SPG21, AC013553.3, RASL12,
PDCD7, PARP16, SNORA24B, DPP8, ENSG00000289992, RAB11A, MEGF11, DIS3L-AS1, SMASR, SKOR1-AS1, ENSG00000260657, CORO2B, ENSG00000259265, ENSG00000259215, ENSG00000289525, ENSG00000259452, ENSG00000235420, LARP6, CT62, ARIH1, ENSG00000261423, AC100827.4, ADPGK, INSYN1, LOXL1-AS1,
AC090826.2, ENSG00000277718, SEMA7A, CYP1A1, CSK, SCAMP2, COX5A, RPP25, SCAMP5, PPCDC, SIN3A, SNUPN, ENSG00000246877, ETFA, ISL2, HMG20A, PEAK1, TBC1D2B, SH2D7, IDH3A, ENSG00000259562, SKIC8, AC090607.5, ST20-MTHFS, ENSG00000288604,
BCL2A1, ENSG00000270919, MIR5572, ABHD17C, MIR549A, TLNRD1, ENSG00000277782, ENSG00000279834, ENSG00000259461, ENSG00000284709, EFL1, SAXO2, GOLGA6L9, GOLGA6L17P, RPS17, ENSG00000278013, ENSG00000284803, CPEB1, CPEB1-AS1, AP3B2, SNHG21, AC105339.6, C15orf40, ENSG00000260608, ENSG00000288850,
HDGFL3, SH3GL3, UBE2Q2P1, LINC00933, ENSG00000176700, ENSG00000291159, WDR73, NMB, KLHL25, NTRK3, MRPS11, MRPL46, ENSG00000261549, FANCI, ENSG00000279708, AP3S2, ARPIN, ARPIN-AP3S2, ENSG00000259273, RN7SL346P, GDPGP1, CIB1, ENSG00000284626, RN7SL363P, FURIN,
PRC1, C15orf32, LOC104613533, FAM174B, ENSG00000258741, AC106028.2, AC106028.4, ENSG00000272888, ENSG00000288991, ENSG00000258476, AC103996.2, AC012409.1, SCDAL, ENSG00000259475, MEF2A, SPATA41, LINS1, ASB7, AC015712.1, GCAWKR, AC015712.7, LRRK1, ALDH1A3-AS1, AC019254.1, CHSY1
